GOBP_NEGATIVE_REGULATION_OF_CAMP_PKA_SIGNAL_TRANSDUCTION
Homo sapiens, MSigDB 2026.2.Hs, GO biological process

negative regulation of cAMP/PKA signal transduction

Exact source: GO:0141162

Members (30):
PDE6B, PRKAR1B, PDE6A, PDE5A, PDE4C, PDE4A, PDE8B, PDE2A, PDE4B, STK25, PDE1B, PDE10A, PDE8A, LPAR1, PRKAR1A, PDE9A, PDE6C, PDE7B, PDE1A, RAB13, PDE7A, PRKAR2A, PDE3A, PDE3B, PRKAR2B,
PKIA, RBM12, PDE1C, PDE4D, PDE11A
